proton-transporting v-type atpase complex
Homo sapiens, Harmonizome dataset COMPARTMENTS Curated Protein Localization Evidence Scores

A proton-transporting two-sector ATPase complex that couples ATP hydrolysis to the transport of protons across a concentration gradient. The resulting transmembrane electrochemical potential of H+ is used to drive a variety of (i) secondary active transport systems via H+-dependent symporters and antiporters and (ii) channel-mediated transport systems. The complex comprises a membrane sector (V0) that carries out proton transport and a cytoplasmic compartment sector (V1) that catalyzes ATP hydrolysis. V-type ATPases are found in the membranes of organelles such as vacuoles, endosomes, and lysosomes, and in the plasma membrane. (Gene Ontology, GO_0033176)

Set type: cellular component
Association: protein-cellular component associations by integrating evidence from manual literature curation
Measurement: association by literature curation

Genes (23):
- ATP6V1F (ATPase H+ transporting V1 subunit F)
- ATP6V1D (ATPase H+ transporting V1 subunit D)
- ATP6V0D1 (ATPase H+ transporting V0 subunit d1)
- ATP6V0D2 (ATPase H+ transporting V0 subunit d2)
- ATP6V1H (ATPase H+ transporting V1 subunit H)
- ATP6V1B1 (ATPase H+ transporting V1 subunit B1)
- ATP6AP1 (ATPase H+ transporting accessory protein 1)
- ATP6V1B2 (ATPase H+ transporting V1 subunit B2)
- ATP6V1G3 (ATPase H+ transporting V1 subunit G3)
- ATP6V1G2 (ATPase H+ transporting V1 subunit G2)
- ATP6V0E2 (ATPase H+ transporting V0 subunit e2)
- ATP6V1G1 (ATPase H+ transporting V1 subunit G1)
- ATP6V0E1 (ATPase H+ transporting V0 subunit e1)
- ATP6V1A (ATPase H+ transporting V1 subunit A)
- ATP6V0A4 (ATPase H+ transporting V0 subunit a4)
- ATP6V0A1 (ATPase H+ transporting V0 subunit a1)
- ATP6V0A2 (ATPase H+ transporting V0 subunit a2)
- ATP6V0B (ATPase H+ transporting V0 subunit b)
- ATP6V0C (ATPase H+ transporting V0 subunit c)
- ATP6V1C2 (ATPase H+ transporting V1 subunit C2)
- ATP6V1C1 (ATPase H+ transporting V1 subunit C1)
- TCIRG1 (T cell immune regulator 1, ATPase H+ transporting V0 subunit a3)
- ATP6AP1L (ATPase H+ transporting accessory protein 1 like (pseudogene))
